Organism: Homo sapiens
Source: TFLink, small- and large-scale evidence

Targets (2218):
A1BG, AADACL3, ABCA1, ABCA4, ABCA7, ABCC5, ABHD12, ABHD17A, ABHD6, ABHD8, ABI1, ABI2, ABTB2, ACADM, ACADSB, ACADVL, ACAP2, ACHE, ACIN1, ACKR1, ACLY, ACOT7, ACP2, ACP5, ACSF2,
ACSF3, ACSL6, ACSM3, ACTN1, ACTR2, ACTR3B, ACVR2A, ACVR2B, ACVRL1, ADAMTS10, ADAMTS3, ADAMTS6, ADAR, ADAT3, ADCK5, ADCY7, ADGRA2, ADGRB3, ADGRE1, ADGRG1, ADGRL1, ADIPOR2, ADM, ADNP, ADORA2A,
ADRA1A, AFDN, AFF1, AFG1L, AGER, AGL, AGO2, AHCY, AHCYL2, AHI1, AHSA2P, AK4, AK8, AKAP10, AKAP17A, AKIRIN1, AKT1, ALAS1, ALDH1A2, ALDOA, ALG11, ALG3, ALKBH5, ALKBH6, AMACR,
AMD1, AMDHD2, AMER1, AMHR2, AMIGO1, ANAPC16, ANKRD11, ANKRD13D, ANKRD17, ANKRD50, ANKRD52, ANO6, ANP32A, ANPEP, ANTKMT, ANXA11, AOC1, AP1G1, AP2M1, AP2S1, AP3B2, AP4B1, AP4M1, APBB1, APBB3,
APC, APEX1, APH1A, APH1B, APOC4, APOE, APOL3, AQP2, ARAP3, ARF4, ARHGAP23, ARHGAP25, ARHGAP4, ARHGAP45, ARHGAP9, ARHGEF1, ARHGEF10, ARHGEF12, ARHGEF25, ARHGEF3, ARHGEF6, ARID1A, ARID1B, ARID3B, ARID4A,
ARID5B, ARL15, ARL8B, ARMCX3, ARMH4, ARPC4, ARPC4-TTLL3, ARRB1, ARRDC3, ART5, ASAH1, ASB16, ASCC1, ASIC4, ASTN2, ATAD2, ATF1, ATF2, ATF6B, ATF7, ATF7-NPFF, ATG16L2, ATL2, ATP11A, ATP11C,
ATP1B2, ATP2A2, ATP2B4, ATP5PD, ATP5PF, ATP6AP1, ATP6V1D, ATP6V1E2, ATP6V1G2, ATP7A, ATP7B, ATPAF2, ATXN10, ATXN1L, ATXN7L1, ATXN7L3, AXL, AZI2, B3GLCT, B3GNT6, B9D1, BABAM1, BABAM2, BACE2, BAG3,
BAG6, BAIAP2, BANF1, BARHL1, BAZ1A, BAZ2B, BBC3, BBIP1, BBLN, BCAR1, BCAS3, BCL2L1, BCL2L11, BCL2L13, BCL7B, BCL9, BCOR, BCS1L, BEND3, BFAR, BHLHE40, BICD1, BICRA, BID, BIRC6,
BIRC7, BLOC1S6, BLTP3B, BMI1, BMPR1A, BMPR2, BOP1, BORCS8, BRD1, BRD2, BRD4, BRICD5, BRPF1, BRWD1, BSCL2, BSG, BTBD19, BTBD2, BTG2, BTG4, BUD23, C11orf97, C14orf119, C15orf61, C19orf25,
C19orf44, C19orf73, C19orf84, C1orf167, C1S, C2CD2L, C3orf38, C4orf36, C5AR2, C7orf25, C8G, C8orf58, C8orf82, C9orf43, CA11, CA2, CAAP1, CACNA1H, CALCOCO1, CALM1, CALM2, CALM3, CALML4, CALR3, CAMKMT,
CAMLG, CAMSAP2, CAMTA1, CAPG, CAPN1, CAPRIN1, CAPZA1, CAPZB, CARF, CARINH, CASC3, CASKIN1, CASKIN2, CASP3, CASP8, CASP9, CBL, CBX3, CBX7, CC2D2A, CCAR2, CCDC106, CCDC110, CCDC112, CCDC121,
CCDC127, CCDC137, CCDC144NL, CCDC148, CCDC15, CCDC163, CCDC167, CCDC169, CCDC192, CCDC28B, CCDC47, CCDC60, CCDC68, CCDC71, CCDC71L, CCDC8, CCDC86, CCDC92, CCDC9B, CCL24, CCNB3, CCNC, CCND2, CCND3, CCNG1,
CCNG2, CCT3, CD151, CD19, CD3D, CD58, CD82, CDC25C, CDC34, CDC42BPA, CDC42BPB, CDC42EP3, CDC42EP4, CDC42EP5, CDC73, CDCA2, CDCA3, CDCA5, CDHR3, CDK17, CDK19, CDK2AP1, CDK5RAP2, CDK6, CDK9,
CDKL3, CDKN1C, CDKN2A, CECR2, CELF1, CELF3, CELSR3, CEND1, CENPL, CENPO, CENPT, CEP164, CEP41, CEP57, CEPT1, CFAP119, CFAP57, CHCHD10, CHD2, CHD6, CHD8, CHERP, CHML, CHMP4A, CHMP7,
CHODL, CHRNB2, CHRNB4, CHST2, CHTF8, CIC, CIMAP1C, CIMIP5, CIPC, CIRBP, CISD1, CKB, CLASP2, CLDN4, CLDND1, CLEC2D, CLIC2, CLK2, CLN5, CLPB, CLTCL1, CMPK2, CMTM6, CMTR2, CNN1,
CNOT12, CNOT6L, CNOT7, CNOT8, CNP, CNPY1, COIL, COL18A1, COL4A2, COL4A5, COL4A6, COL6A2, COL9A2, COLEC11, COMMD9, COPG1, COPRS, COPS7B, COPZ1, CORO1C, CORO6, COX15, COX17, COX6A1, CP,
CPAP, CPEB1, CPEB3, CPEB4, CPLX2, CPNE2, CPNE7, CPNE8, CPOX, CPSF1, CR2, CRCP, CREBBP, CREBL2, CREM, CRIP2, CRK, CRTC2, CRTC3, CSAD, CSF1, CSH2, CSNK1D, CSNK2B, CSRNP1,
CSRP3, CTBP2, CTC1, CTCFL, CTDNEP1, CTDSP1, CTHRC1, CTNNA1, CTNNA3, CTNND1, CTSB, CTSC, CTSD, CTSV, CUEDC1, CUEDC2, CUL3, CUL4B, CUTC, CWC22, CWC25, CXADR, CXCL5, CXXC1, CXXC4,
CYB5A, CYB5D1, CYB5R4, CYBC1, CYBRD1, CYP26A1, CYTH4, CYTIP, DAPK1, DARS2, DBF4, DBNDD1, DBP, DCAF6, DCAF8, DCLRE1A, DCLRE1B, DCTN6, DCUN1D4, DDX17, DDX39A, DDX42, DDX50, DDX54, DEDD,
DEDD2, DEK, DENND1A, DENND2D, DEPDC5, DERL2, DERPC, DESI1, DGAT2L6, DGKA, DGKH, DGKZ, DHCR7, DHRS13, DHRS4L2, DIAPH1, DKC1, DKFZp434P228, DKK3, DKKL1, DLEU1, DLG4, DLG5, DLL3, DLX1,
DNA2, DNAAF3, DNAAF5, DNAH14, DNAI4, DNAJB12, DNAJB14, DNAJB2, DNAJB5, DNAJB6, DNAJC19, DNAJC3, DNAJC30, DNHD1, DNMT1, DNPEP, DOC2B, DOCK2, DORIP1, DOT1L, DPAGT1, DPCD, DPF1, DPH1, DPY19L4,
DPYSL5, DQX1, DR1, DRAM2, DRC4, DRC7, DSTYK, DUS1L, DUSP16, DUSP9, DUT, DVL2, DYNC2I1, DYNLL1, DYRK1B, DYRK3, E2F1, E2F3, E2F7, E2F8, EBAG9, EBF1, EBNA1BP2, ECE2, ECHDC2,
ECSIT, EDEM1, EEF1A1, EEF1AKMT4, EEF1AKMT4-ECE2, EEF2, EFHB, EFHC2, EFHD2, EGFL7, EGLN3, EHBP1, EHBP1L1, EHD1, EHD2, EIF1AD, EIF2D, EIF2S1, EIF4A1, EIF4A2, EIF4E2, EIF4EBP1, EIF4ENIF1, EIF5A2, ELF1,
ELF4, ELMO2, ELOF1, ELOVL2, ELOVL6, ELP3, ELP5, EMC6, EMD, EML2, EMX1, ENO3, ENTR1, ENTREP3, EOGT, EP300, EPAS1, EPB41, EPC1, EPOR, EPS15, ERBB3, ERC1, ERF, ERFE,
ESAM, ETF1, ETV6, EVL, EWSR1, EXOSC3, EZH2, EZR, FAAP20, FAH, FAM13B, FAM168A, FAM168B, FAM193A, FAM216A, FAM217B, FAM222A, FAM222B, FAM241A, FAM241B, FAM3C, FAM43B, FAM53C, FAM76B, FAM89B,
FAM8A1, FASN, FASTKD4, FAT1, FAXDC2, FBRSL1, FBXL12, FBXL13, FBXL20, FBXL9P, FBXO15, FBXO24, FBXO46, FBXW5, FCHSD2, FEM1A, FERMT2, FERMT3, FEV, FGF13, FGF5, FGF8, FIP1L1, FIZ1, FJX1,
FKBP10, FKBP4, FKBP8, FKBP9, FLII, FLT3LG, FMN1, FMNL3, FNBP1, FNDC3A, FOLR1, FOS, FOSB, FOXA1, FOXH1, FOXJ2, FOXJ3, FOXK1, FOXL2, FOXL2NB, FOXN2, FOXN3, FOXO3, FOXO4, FOXP4,
FPR1, FRAT2, FRMD6, FRMPD4, FSCN1, FSD1L, FSIP1, FUCA2, FUS, FYCO1, FYTTD1, FZD4, G3BP1, G3BP2, GAB1, GAB2, GABPA, GABRE, GABRQ, GADD45G, GALNT2, GAPDH, GAST, GATA6, GATAD2B,
GATC, GBE1, GCK, GDF15, GDPD5, GEMIN6, GET1, GET3, GET4, GFI1B, GFUS, GGA1, GGN, GGT1, GH2, GID4, GIPC3, GLA, GLI4, GLOD5, GLRA1, GLRX, GLT8D2, GLUD2, GLUL,
GMEB1, GMNN, GNA12, GNAI2, GNAS, GNG2, GNG3, GNG4, GNL3L, GOLPH3L, GORAB, GP6, GPATCH1, GPBP1, GPC1, GPN1, GPN3, GPR162, GPR180, GPR20, GPR21, GPR3, GPRASP1, GPSM1, GRB2,
GRHL3, GRIPAP1, GRK6, GRN, GRSF1, GSDMD, GSE1, GTF2H1, GTF2I, GTPBP3, GTPBP4, GTSF1, GXYLT1, GZMM, H2AC20, H2AC21, H2AX, H3-3A, HADHA, HADHB, HAPSTR1, HAS2, HAT1, HBP1, HBS1L,
HCFC1, HCFC2, HCN2, HDAC10, HDAC2, HDAC5, HDAC7, HDAC8, HDDC2, HDGF, HDLBP, HEBP2, HECTD1, HEPH, HERC4, HGSNAT, HID1, HILPDA, HIRA, HIVEP1, HIVEP2, HLA-DMA, HLCS, HLTF, HM13,
HMG20A, HMGB1, HMGN5, HMX3, HNMT, HNRNPA2B1, HNRNPF, HNRNPH1, HNRNPH2, HNRNPH3, HNRNPL, HNRNPR, HNRNPU, HOATZ, HOMER1, HOMER3, HOOK2, HOXA6, HOXB3, HOXB4, HOXC5, HPCAL1, HPN, HPS5, HR,
HS2ST1, HSD17B6, HSD3B7, HSDL2, HSF1, HSPA8, HSPB1, HSPH1, HTATSF1, HTR5A, HTT, HYAL1, HYAL2, HYKK, IARS2, IBTK, ICAM1, ID2, IDH1, IDS, IER2, IFRD1, IFRD2, IFT122, IFT25,
IFT43, IFT88, IGF1, IGF1R, IGF2BP1, IGF2BP3, IGFBP5, IGFL2, IGSF1, IKBKE, IKZF4, IKZF5, IL17RD, IL1R1, IL4I1, ILF3, ILRUN, IMP4, IMPACT, IMPDH1, ING5, INHA, INHBE, INIP, INPP5A,
INPP5B, INPP5J, INPPL1, INTS11, INTS4, INTS6, IPO4, IQGAP1, IQUB, IRF2BP2, IRF2BPL, IRS2, ISG15, ISL2, ISLR2, IST1, ITGAX, ITPR1, ITPR2, ITSN2, IZUMO1, JARID2, JOSD1, JPH4, JPT1,
JUND, JUP, KANSL1, KAT2A, KAT6A, KATNAL2, KBTBD2, KBTBD4, KCNH2, KCNIP2, KCNJ11, KCNJ5-AS1, KCNJ8, KCNQ2, KCNQ4, KCTD11, KCTD18, KCTD2, KCTD21, KCTD9, KDM1A, KDM2B, KDM3A, KDM4A, KDM5B,
KDM7A, KIAA0930, KIF21A, KIF5A, KIFC2, KIFC3, KIRREL2, KIRREL3, KIZ, KLC1, KLF10, KLF13, KLF16, KLF2, KLF3, KLF4, KLF6, KLHDC8B, KLHL32, KLHL4, KLHL5, KLHL7, KLK13, KMT2A, KMT2B,
KMT2D, KMT2E, KNTC1, KRABD3, KRT19, KRT7, KRT8, KSR1, LAMTOR3, LAPTM4B, LARGE2, LARP7, LAT2, LCOR, LCORL, LDHB, LDHD, LDLRAP1, LEF1, LEMD1, LFNG, LGALS2, LHFPL5, LHX1, LHX4,
LIG4, LILRA1, LILRA2, LIMD1, LIMS1, LIN28B, LIN7B, LINC02961, LMAN2L, LMNA, LMNTD2, LNPEP, LOC645967, LONRF1, LOXL2, LPCAT4, LPGAT1, LRCH1, LRCH4, LRG1, LRIG1, LRP6, LRPAP1, LRRC20, LRRC27,
LRRC3, LRRC4B, LRRC8D, LRTM2, LSM14A, LSM5, LTBP2, LUZP1, LYPLA2, LYRM9, LYSMD3, LZTS2, M1AP, MACO1, MAD1L1, MAGEA1, MAGEC2, MAGED1, MAGEH1, MAGI3, MAGIX, MAN1A2, MAN2A2, MAN2C1, MANEA,
MANSC1, MAP1LC3B, MAP1LC3B2, MAP2K1, MAP2K2, MAP3K12, MAP3K21, MAP7D1, MAPK11, MAPK12, MAPK1IP1L, MAPK6, MAPK7, MAPK8IP1, MAPKAPK3, MAPKBP1, MARCHF8, MARCKS, MARK2, MAST2, MATR3, MAZ, MBD5, MBD6, MBNL3,
MBOAT2, MCC, MCF2L, MCIDAS, MCL1, MCM7, MCMBP, MCOLN1, MCRIP2, MCTS1, MDH1, MDM4, ME1, MEAF6, MECOM, MECP2, MED12, MED13L, MED15, MED6, MED9, MEF2B, MEIS2, MEMO1, METAP1,
METTL23, METTL2B, METTL9, MEX3B, MFNG, MFSD6, MGA, MGAT1, MGAT4B, MGAT5B, MID1IP1, MIDEAS, MIDN, MIER1, MILR1, MIR9-1HG, MIS12, MKNK1, MKNK2, MKRN1, MLF2, MLLT1, MMACHC, MMADHC, MMP11,
MMP3, MMRN2, MND1, MNT, MOB1A, MOB1B, MOB3A, MOB4, MOGAT3, MORC2, MORF4L1, MORF4L2, MOV10, MPC2, MPP1, MPRIP, MPV17, MRC2, MROH8, MRPL1, MRPL24, MRPL38, MRPL45, MRPS2, MRPS24,
MRRF, MSI2, MSL1, MSL2, MSLNL, MST1R, MTA3, MTIF2, MTMR3, MTMR4, MTPAP, MTSS2, MTX1, MTX2, MYB, MYCBP2, MYEF2, MYH9, MYLIP, MYLK3, MYO1F, MYOM1, MYOM3, MYRF, MZB1,
MZF1, MZT2A, NAA10, NAA15, NAA38, NABP1, NACC2, NAIF1, NAP1L1, NAPSA, NAT14, NCAPD3, NCAPH, NCBP2L, NCKAP1, NCLN, NCOA3, NCOA6, NCOR1, NCOR2, NDC1, NDUFAF6, NDUFC1, NDUFS3, NECTIN1,
NEDD4, NEIL2, NEK5, NEK7, NELFE, NEO1, NEUROD2, NEXN, NFASC, NFAT5, NFATC1, NFE2, NFE2L1, NFIA, NFKB1, NFKBIL1, NFKBIZ, NFXL1, NFYC, NGLY1, NHERF2, NHLH1, NHLRC2, NIPA1, NIPA2,
NIPAL3, NIPSNAP1, NIPSNAP2, NLE1, NMD3, NONO, NOP10, NOP16, NOS3, NOTUM, NPM1, NR1D2, NR1H2, NR1H3, NR2C2, NR2F1, NR2F2, NR3C1, NR3C2, NR4A2, NRBP1, NRDC, NRROS, NRSN2, NRXN2,
NSMAF, NSMF, NSRP1, NT5C, NT5C2, NT5DC2, NTMT1, NUCLEOLIN, NUDT12, NUDT4, NUDT4B, NUMB, NUP210, NUPR1, NUTF2, NUTM1, NXNL2, OAZ1, OBSL1, OCEL1, OCIAD1, ODC1, ODR4, OGA, OGFR,
OLFM2, OPLAH, OPN3, OPRL1, OR51E1, ORAI3, ORC2, ORC4, OSBPL2, OSBPL7, OSER1, OSGEP, OTOP2, OTUB1, OTUB2, OTUD1, OTUD4, OTUD7A, OXSM, OXSR1, P3H4, P4HTM, PABIR2, PABPC1, PABPC4L,
PACC1, PACRG, PACS2, PAFAH1B1, PAFAH1B2, PAFAH1B3, PAFAH2, PAIP2B, PAK1, PALM3, PALS1, PANK3, PANX1, PANX2, PAQR9, PARN, PARP11, PARP4, PASK, PATZ1, PAXIP1, PBX1, PBX2, PCBP1, PCBP4,
PCDH9, PCGF2, PCGF5, PDE2A, PDE4A, PDE4C, PDE6D, PDGFA, PDGFRA, PDK3, PDLIM1, PDLIM3, PDLIM7, PDZD8, PEA15, PEAK1, PEG10, PER1, PEX1, PFKFB3, PFKM, PFN1, PGAP1, PGM2L1, PGPEP1,
PHACTR2, PHC2, PHF1, PHF11, PHF12, PHF13, PHF19, PHF21A, PHF3, PHF8, PHLDB1, PHLPP1, PHPT1, PIAS2, PIDD1, PIERCE1, PIF1, PIGL, PIGX, PIK3R1, PIM1, PIMREG, PIP4K2A, PIP4P2, PIP5KL1,
PIPOX, PITX1, PIWIL4, PKM, PKP4, PLA2G15, PLA2G4C, PLAAT5, PLAUR, PLCB2, PLCB3, PLCD1, PLCD3, PLCG2, PLCL2, PLCXD1, PLEC, PLEKHA2, PLEKHB1, PLEKHF2, PLEKHG2, PLEKHH3, PLEKHM3, PLK1, PLPP3,
PLSCR2, PMM1, PMPCA, PNCK, PNMA1, PNPLA3, PNPLA6, PNRC1, POC5, PODNL1, PODXL, POGK, POGLUT1, POGZ, POLB, POLD1, POLE, POLE3, POLE4, POLR1C, POLR2I, POLR2J2, POU2F1, POU6F2, PPA2,
PPCDC, PPFIA1, PPFIA3, PPHLN1, PPIC, PPIE, PPM1A, PPM1B, PPM1D, PPM1H, PPP1R12A, PPP1R13B, PPP1R14B, PPP1R18, PPP1R1C, PPP1R7, PPP2CA, PPP2R2D, PPP2R5A, PPP2R5E, PPP3CB, PPP4R2, PPP5D1P, PPP6R3, PPT2,
PRAME, PRCC, PRDM15, PRDX4, PRELID1, PREPL, PRICKLE3, PRIM1, PRIMPOL, PRKAA1, PRKACA, PRKAR2B, PRKCG, PRKD2, PRKN, PROCA1, PROS1, PRPSAP2, PRRT1, PRSS21, PRTFDC1, PRUNE2, PSD2, PSD4, PSMA7,
PSMB5, PSMC6, PSMG1, PSMG4, PSRC1, PTCH1, PTGER3, PTGES3, PTGR3, PTMA, PTOV1, PTPA, PTPN2, PTPN9, PTPRE, PTPRJ, PTPRN, PTPRS, PTPRU, PTRHD1, PTX3, PUF60, PUM1, PUM2, PURA,
PURB, PWWP2B, PXMP2, PXN, PYROXD2, QARS1, QKI, QPRT, QRICH1, QSER1, RAB11A, RAB11FIP1, RAB1B, RAB3D, RAB40C, RAB5A, RAB6B, RAB7A, RABEP2, RABGAP1, RACGAP1, RAD23B, RAD52, RAD9B, RAP2C,
RASAL1, RASSF1, RASSF4, RASSF5, RASSF7, RB1CC1, RBBP4, RBBP7, RBFOX2, RBKS, RBM18, RBM25, RBM39, RBM47, RBM48, RBM4B, RBM5, RCC1, RCCD1, RCOR3, RDH14, RDM1, REEP4, REEP5, RELB,
RENBP, REPIN1, REV1, REV3L, REXO2, RFK, RFLNA, RFT1, RFX3, RFX7, RFXANK, RGS14, RGS19, RGS20, RGS3, RHBDD3, RHBDL1, RHCE, RHEB, RHOG, RHOH, RHOQ, RIN3, RING1, RIPK2,
RIT1, RLIM, RMND5A, RNASEK, RNASEK-C17orf49, RNF11, RNF216, RNF217, RNF26, RNF38, RNF40, RNF43, RNLS, RNPEPL1, RPH3A, RPL19, RPL3, RPL5, RPLP2, RPS19, RPS19BP1, RPS26, RPS6KB2, RPUSD2, RRM2B,
RRP36, RSRC1, RTF1, RTN4, RTN4R, RUBCN, RUNX1, RWDD3, RXRA, S100A2, S100A6, S1PR2, S1PR5, SAAL1, SAMD11, SAMD13, SASS6, SATB2, SAV1, SAXO4, SAYSD1, SBK1, SBNO2, SCAMP4, SCAMP5,
SCAP, SCAPER, SCG3, SCIN, SCML1, SCML2, SCN9A, SCP2, SCRT1, SDE2, SDHA, SEC11A, SEC23IP, SEC31A, SEC61A2, SEC63, SELENOF, SELENOO, SELENOT, SELENOW, SELPLG, SEMA4C, SEMA7A, SENP1, SENP6,
SENP7, SEPTIN2, SEPTIN5, SEPTIN8, SEPTIN9, SERP1, SERPINH1, SERTAD3, SESN1, SESN3, SET, SETD4, SETD5, SETD6, SETD9, SETDB1, SETDB2, SF1, SF3B4, SFR1, SFSWAP, SGCE, SGO2, SGPP1, SH2B1,
SH2B3, SH2D6, SH3BGRL, SH3KBP1, SH3TC1, SHANK1, SHF, SHFL, SHISA5, SHOC2, SHPRH, SIK2, SIL1, SIN3B, SINHCAF, SIPA1L1, SIRAL2, SIRT5, SIX5, SKIC2, SKIL, SLBP, SLC10A7, SLC16A1, SLC16A3,
SLC22A11, SLC23A1, SLC25A10, SLC25A25, SLC25A36, SLC25A40, SLC25A5, SLC29A1, SLC2A3, SLC30A1, SLC30A5, SLC35A4, SLC35E2B, SLC35G1, SLC35G2, SLC37A3, SLC38A10, SLC39A1, SLC39A11, SLC39A14, SLC43A1, SLC44A1, SLC45A2, SLC48A1, SLC4A2,
SLC6A19, SLC6A6, SLC6A8, SLC7A10, SLC9C2, SLCO1A2, SLFN13, SLU7, SMAD7, SMAP2, SMARCA4, SMARCD3, SMC5, SMG9, SMIM14, SMIM15, SMIM29, SMNDC1, SMPD1, SMTN, SMUG1, SMYD4, SNAP25, SNAP29, SNAPIN,
SNCG, SNTA1, SNX10, SNX2, SOCS2, SOCS4, SOCS5, SOHLH2, SORBS3, SORD, SORT1, SOS1, SOS2, SOX18, SP140L, SP3, SP4, SP8, SPACA9, SPAG16, SPAG17, SPAG7, SPATA31A6, SPATA31G1, SPDL1,
SPECC1L, SPEF2, SPEG, SPHK2, SPIDR, SPIN1, SPIN2B, SPIN3, SPIN4, SPNS2, SPOP, SPPL2A, SPPL3, SPRED3, SPRY3, SPTBN2, SPTSSA, SQSTM1, SRCIN1, SREK1, SRP14, SRRM2, SRRM3, SRSF10, SRSF11,
SRSF7, SRXN1, SS18L1, SSBP2, SSBP4, SSH1, ST3GAL1, ST3GAL2, ST3GAL4, ST3GAL5, ST7L, STAG1, STAG2, STAR, STAT6, STAU1, STAU2, STC2, STIM1, STK24, STK32C, STMN3, STPG1, STRIP1, STRN3,
STX10, STX16, STX16-NPEPL1, STX2, STX5, STXBP2, STXBP3, SUDS3, SULT1A1, SULT1A2, SUMF2, SUMO1, SUN1, SUN2, SUSD6, SUZ12, SVBP, SVIP, SYCE3, SYCN, SYCP2, SYN1, SYNCRIP, SYNGAP1, SYNGR1,
SYNGR3, SYT5, TACC1, TADA3, TAF12, TAF1B, TAF4, TAF8, TAL1, TAMALIN, TANGO6, TAPBPL, TARS1, TARS2, TASOR2, TATDN3, TBC1D14, TBC1D22B, TBC1D25, TBC1D8B, TBCB, TBCD, TBKBP1, TBL1X, TBL1XR1,
TBX4, TCAF1, TCEA3, TCF24, TCF4, TCF7L2, TCFL5, TCP11L2, TDH, TEAD2, TEDC1, TESMIN, TET1, TEX10, TEX22, TEX28, TEX9, TFAP4, TFF1, TFG, TFRC, TGFBR3, TGIF1, TGIF2, TGIF2-RAB5IF,
TGM2, THAP1, THAP2, THBS3, THOC2, THOC7, THPO, THRA, THRAP3, THRB, THTPA, TICAM2, TIGD1, TIGD7, TIMM21, TIMP1, TIPIN, TJP1, TJP3, TKFC, TKTL1, TLCD1, TLCD3B, TLE5, TLK2,
TLR5, TM9SF4, TMBIM6, TMC6, TMCC3, TMED4, TMEM109, TMEM120A, TMEM130, TMEM145, TMEM14B, TMEM167B, TMEM187, TMEM200B, TMEM208, TMEM217, TMEM218, TMEM222, TMEM229B, TMEM245, TMEM250, TMEM259, TMEM263, TMEM37, TMEM39A,
TMEM39B, TMEM50B, TMEM62, TMEM74B, TMEM87B, TMEM92, TMEM94, TMIGD2, TMLHE, TMSB10, TMUB1, TNFAIP3, TNFRSF12A, TNIK, TNIP1, TNNT1, TNPO2, TNR, TNRC18, TNRC6A, TNRC6B, TNRC6C, TNS1, TOB1, TOM1L1,
TOP2B, TP53, TP53BP1, TP53BP2, TP53I3, TPD52L1, TPGS2, TPM4, TPP1, TPPP3, TPR, TRA2B, TRABD, TRABD2A, TRAK1, TRAPPC12, TRAPPC14, TRAPPC3, TRAPPC5, TRAV12-2, TRIAP1, TRIB1, TRIB3, TRIM2, TRIM25,
TRIM58, TRIM6, TRIM6-TRIM34, TRIM62, TRIM69, TRIM8, TRIP10, TRIP6, TRIR, TRMT13, TRMT61A, TRPA1, TRPM4, TRPV2, TSACC, TSC1, TSC22D1, TSC22D3, TSC22D4, TSLIG1, TSPAN14, TSPAN4, TSPAN9, TSPYL2, TSSK3,
TTC5, TTC6, TTC9, TTK, TUBB2B, TUFM, TVP23C, TXN2, TXNL1, TYRO3, TYW2, TZMP1, U2SURP, UBA5, UBALD2, UBAP1, UBB, UBC, UBE2B, UBE2D3, UBE2E1, UBE2E2, UBE2H, UBE2J2, UBE2K,
UBE2L3, UBE2L5, UBE2O, UBE2W, UBE3A, UBE3B, UBL3, UBQLN2, UBR5, UCKL1, UCP2, UGP2, UIMC1, ULBP2, UNC13D, UPF2, UPK2, UQCC5, URB2, UROD, USF3, USH1G, USP19, USP22, USP24,
USP25, USP30, USP34, USP35, USP38, USP9X, USPL1, UTP4, UTS2B, VAC14, VAMP2, VAMP7, VANGL2, VAPA, VAT1, VAX2, VCL, VDAC2, VEGFB, VILL, VIM, VMA22, VOPP1, VPS13A, VPS13D,
VPS26B, VPS29, VPS35L, VPS37A, VPS41, VWDE, WAC, WARS1, WASL, WDHD1, WDPCP, WDR1, WDR12, WDR25, WDR45B, WDR59, WDR97, WEE1, WFIKKN1, WIZ, WRAP53, WRNIP1, WWC3, XIAP, XKR7,
XPO1, XPOT, XRCC2, XRCC6, YAF2, YARS1, YIPF3, YPEL3, YTHDC1, YTHDF2, YWHAE, YWHAG, YWHAH, YWHAZ, ZBED6, ZBTB1, ZBTB17, ZBTB18, ZBTB20, ZBTB25, ZBTB26, ZBTB42, ZBTB47, ZBTB6, ZBTB7B,
ZC3H11A, ZC3H12A, ZC3H12C, ZC3H14, ZC3H7A, ZCCHC8, ZCWPW2, ZDHHC1, ZDHHC17, ZDHHC18, ZEB1, ZEB2, ZER1, ZFAND3, ZFAND6, ZFAT, ZFC3H1, ZFHX2, ZFP1, ZFP30, ZFP36L1, ZFP62, ZFPL1, ZFTRAF1, ZFYVE21,
ZGRF1, ZKSCAN2, ZMAT1, ZMIZ2, ZMYM1, ZMYM3, ZMYM5, ZMYND19, ZNF107, ZNF121, ZNF142, ZNF146, ZNF160, ZNF174, ZNF185, ZNF20, ZNF200, ZNF217, ZNF227, ZNF230, ZNF24, ZNF251, ZNF263, ZNF280D, ZNF292,
ZNF322, ZNF398, ZNF41, ZNF414, ZNF420, ZNF43, ZNF440, ZNF443, ZNF444, ZNF446, ZNF496, ZNF512B, ZNF516, ZNF519, ZNF524, ZNF544, ZNF555, ZNF562, ZNF565, ZNF572, ZNF579, ZNF581, ZNF589, ZNF627, ZNF639,
ZNF644, ZNF664, ZNF688, ZNF692, ZNF717, ZNF740, ZNF75A, ZNF76, ZNF8, ZNF821, ZNF862, ZNF888, ZNRF1, ZSCAN31, ZSCAN32, ZSCAN5A, ZSCAN9, ZYX

Transcription factor: ZNF148 (zinc finger protein 148)
